Organism: Sus scrofa
Source: Gene Ontology annotations
Aspect: molecular function
Evidence codes: IBA biological aspect of ancestor

Genes annotated directly (1):
- HOPX (HOP homeobox): enables, IBA

Further genes annotated to more specific terms (1):
UCN

GO term: histone deacetylase regulator activity
Binds to and modulates the activity of histone deacetylase.
Identifier: GO:0035033
Parent terms: is a enzyme regulator activity
Child terms with annotated genes: histone deacetylase inhibitor activity (1)
